Term: Bloch-Sulzberger syndrome
Species: Homo sapiens
Database: DISEASES (Jensen lab), knowledge channel; confidence from 1 to 5
Description: A genodermatosis occurring mostly in females and characterized by skin changes in three phases - vesiculobullous, verrucous papillomatous, and macular melanodermic. Hyperpigmentation is bizarre and irregular. Sixty percent of patients have abnormalities of eyes, teeth, central nervous system, and skin appendages.
Identifier: DOID:12305
Synonyms: Bloch-Siemens-Sulzberger syndrome; Bloch-Siemens syndrome; incontinentia pigmenti; incontinentia pigmenti, familial male-lethal type; Incontinentia pigmenti syndrome; incontinentia pigmenti, type II
Parent terms: is a pigmentation disease; is a Skin Abnormalities; is a Genetic Skin Diseases; is a Multiple Abnormalities

Genes annotated directly (1):
- IKBKG (inhibitor of nuclear factor kappa B kinase regulatory subunit gamma): confidence 5, MedlinePlus
